# cobalamin binding

Organism: Mus musculus
Source: Gene Ontology annotations
Aspect: molecular function
Evidence codes: IBA biological aspect of ancestor; IDA direct assay; IEA electronic annotation; ISO sequence orthology; ISS sequence or structural similarity

Binding to cobalamin (vitamin B12), a water-soluble vitamin characterized by possession of a corrin nucleus containing a cobalt atom.

Genes annotated directly (6):
- Mmut (methylmalonyl-Coenzyme A mutase): enables, IEA; ISS; IBA; ISO
- Mtr (5-methyltetrahydrofolate-homocysteine methyltransferase): enables, IEA
- Cblif (cobalamin binding intrinsic factor): enables, IDA PMID:14321840; IEA; IBA; ISO
- Cd320 (CD320 antigen): enables, ISO; IEA
- Tcn2 (transcobalamin 2): enables, IDA PMID:21655200; IEA; ISS; IBA; 1 more
- Mmab (methylmalonic aciduria (cobalamin deficiency) cblB type homolog (human)): enables, ISS; IEA; ISO

Identifier: GO:0031419
Synonyms: vitamin B12 binding
Parent terms: is a vitamin binding; is a tetrapyrrole binding; is a heterocyclic compound binding
